GO term: long-day photoperiodism
Species: Mus musculus
Database: Gene Ontology annotations
Description: Any process that results in a change in state or activity of an organism (in terms of movement, secretion, enzyme production, gene expression, etc.) as a result of detection of, or exposure to, a day length that exceeds a particular duration known as the 'critical day length'. The critical day length varies between species. Although the term long-day is used, most species actually respond to the duration of the night, so that the response will occur when a period of darkness falls short of the number of hours defined by 24 hours minus the critical day length.
Identifier: GO:0048571
Synonyms: response to long-day; response to short-night; short-night photoperiodism
Parent terms: is a photoperiodism
Aspect: biological process
Evidence codes: IEA electronic annotation

Genes annotated directly (1):
- Agrp (agouti related neuropeptide): involved in, IEA
